hsa-miR-23a
Homo sapiens, miRecords validated targets

Validated targets (5):
- ATAT1 (alpha tubulin acetyltransferase 1): PMID 15131085
- CXCL12 (C-X-C motif chemokine ligand 12): PMID 14697198
- GATD3 (glutamine amidotransferase class 1 domain containing 3): PMID 12808467, 15066185
- HES1 (hes family bHLH transcription factor 1): PMID 15066185
- POU4F2 (POU class 4 homeobox 2): PMID 14697198
